Structure: adult lobula astrocyte-like glial cell
Species: Drosophila melanogaster
Database: Alliance of Genome Resources curated wild-type expression
Description: Astrocyte-like glial cell with its cell body located at the surface of the adult lobula.
Identifier: FBbt:00111367
Synonyms: adult lobula reticular glial cell; lobula astrocyte-like glia
Parent terms: is a adult lobula complex astrocyte-like glial cell

Genes expressed here (1):
- vkg (viking): (adult stage, in situ reporter) PMID:25426014
